# anemia, congenital dyserythropoietic, type IVb

Organism: Homo sapiens
Source: GenCC gene-disease validity submissions

Genes (1):
- KLF1 (KLF transcription factor 1): strong (autosomal recessive, PanelApp Australia) PMID:21055716 PMID:24443441; supportive (autosomal recessive, Orphanet) PMID:24443441

Identifier: MONDO:0975829
